Disease: acute necrotizing pancreatitis
Species: Homo sapiens
Database: Alliance of Genome Resources disease annotations
Description: An acute pancreatitis that is characterized by one or more areas of necrosis in the pancreas with varying degree of involvement of the surrounding tissues or organ systems.
Identifier: DOID:0080998
Synonyms: necrotizing pancreatitis
Parent terms: is a acute pancreatitis
Evidence codes: IDA direct assay; IEA electronic annotation; IEP expression pattern

Associated genes (34):
- CXCL3 (C-X-C motif chemokine ligand 3): marker via orthology, IEA based on Cxcl1 (Rno)
- SERPINF2 (serpin family F member 2): implicated via orthology, IEA based on Serpinf2 (Rno)
- CXCL2 (C-X-C motif chemokine ligand 2): marker via orthology, IEA based on Cxcl2 (Rno); IEA based on Cxcl1 (Rno)
- SELP (selectin P): implicated via orthology, IEA based on Selp (Rno)
- TBXAS1 (thromboxane A synthase 1): implicated via orthology, IEA based on Tbxas1 (Rno)
- NOS1 (nitric oxide synthase 1): implicated via orthology, IEA based on Nos1 (Rno)
- BECN1 (beclin 1): marker via orthology, IEA based on Becn1 (Rno)
- IL6 (interleukin 6): implicated via orthology, IEA based on Il6 (Rno)
- ARG1 (arginase 1): implicated via orthology, IEA based on Arg1 (Rno)
- TLR4 (toll like receptor 4): marker via orthology, IEA based on Tlr4 (Rno)
- MIF (macrophage migration inhibitory factor): implicated via orthology, IEA based on Mif (Rno)
- BTG2 (BTG anti-proliferation factor 2): marker via orthology, IEA based on Btg2 (Rno)
- BIRC5 (baculoviral IAP repeat containing 5): marker via orthology, IEA based on Birc5 (Rno)
- PDX1 (pancreatic and duodenal homeobox 1): marker via orthology, IEA based on Pdx1 (Rno)
- TACR1 (tachykinin receptor 1): marker via orthology, IEA based on Tacr1 (Rno)
- CCL2 (C-C motif chemokine ligand 2): implicated via orthology, IEA based on Ccl2 (Rno) | marker via orthology, IEA based on Ccl2 (Rno)
- ADCYAP1 (adenylate cyclase activating polypeptide 1): implicated via orthology, IEA based on Adcyap1 (Rno)
- CXCL1 (C-X-C motif chemokine ligand 1): marker via orthology, IEA based on Cxcl1 (Rno)
- TLR2 (toll like receptor 2): marker via orthology, IEA based on Tlr2 (Rno)
- SERPINE1 (serpin family E member 1): marker, IEP PMID:15257107 | marker via orthology, IEA based on Serpine1 (Rno)
- MMP2 (matrix metallopeptidase 2): marker via orthology, IEA based on Mmp2 (Rno)
- CD46 (CD46 molecule): marker via orthology, IEA based on Cd46 (Rno)
- CASP3 (caspase 3): marker via orthology, IEA based on Casp3 (Rno)
- IL1RN (interleukin 1 receptor antagonist): implicated, IDA PMID:7736749
- IL1B (interleukin 1 beta): marker via orthology, IEA based on Il1b (Rno)
- NOS2 (nitric oxide synthase 2): marker via orthology, IEA based on Nos2 (Rno)
- IL17A (interleukin 17A): marker via orthology, IEA based on Il17a (Rno)
- RELA (RELA proto-oncogene, NF-kB subunit): marker via orthology, IEA based on Rela (Rno)
- ICAM1 (intercellular adhesion molecule 1): marker via orthology, IEA based on Icam1 (Rno)
- CTSB (cathepsin B): marker via orthology, IEA based on Ctsb (Rno)
- CALCA (calcitonin related polypeptide alpha): implicated via orthology, IEA based on Calca (Rno)
- NFKBIA (NFKB inhibitor alpha): marker via orthology, IEA based on Nfkbia (Rno)
- TLR9 (toll like receptor 9): marker via orthology, IEA based on Tlr9 (Rno)
- CD59 (CD59 molecule (CD59 blood group)): marker via orthology, IEA based on Cd59b (Rno)
